oxidoreductase activity, acting on paired donors, with incorporation or reduction of molecular oxygen, reduced flavin or flavoprotein as one donor, and incorporation of one atom of oxygen (GO:0016712)
Rattus norvegicus, miEAA, GO Annotations indirect mature

microRNAs (4):
rno-miR-126a-3p rno-miR-132-3p rno-miR-126a-5p rno-miR-212-3p
